surfactant metabolism dysfunction, pulmonary, 1
Homo sapiens, GenCC gene-disease validity submissions

Identifier: MONDO:0009929

Genes (1):
- SFTPB (surfactant protein B): definitive (autosomal recessive, ClinGen) PMID:8163685 PMID:10365365; strong (autosomal recessive, Genomics England PanelApp); strong (autosomal recessive, Labcorp Genetics (formerly Invitae)) PMID:10712351; supportive (autosomal recessive, Orphanet) PMID:23330012; 1 more
